Organism: Homo sapiens
Source: DSigDB
Evidence: approved drug, PubChem bioassay activity

Targets (16):
- HTR1D (5-hydroxytryptamine receptor 1D)
- HTR2B (5-hydroxytryptamine receptor 2B): IC50 3.056 uM
- CYP2D6 (cytochrome P450 family 2 subfamily D member 6 (gene/pseudogene)): Potency 0.0398 uM; IC50 0.2 uM; Potency 3.9811 uM; Potency 12.5893 uM
- HTR1B (5-hydroxytryptamine receptor 1B)
- CYP3A4 (cytochrome P450 family 3 subfamily A member 4): Potency 15.8489 uM
- CHRM4 (cholinergic receptor muscarinic 4): IC50 3.261 uM
- HTR2A (5-hydroxytryptamine receptor 2A): IC50 1.285 uM
- ADRA1D (adrenoceptor alpha 1D): IC50 2.844 uM
- ADRA2A (adrenoceptor alpha 2A): Ki 0.00229 uM; IC50 0.023 uM
- NISCH (nischarin): Ki 0.00619 uM
- ADRA2C (adrenoceptor alpha 2C): Ki 0.00501 uM; IC50 2.633 uM
- HTR2C (5-hydroxytryptamine receptor 2C): IC50 0.578 uM
- HTR6 (5-hydroxytryptamine receptor 6): IC50 1.67 uM
- TDP1 (tyrosyl-DNA phosphodiesterase 1): Potency 10.5931 uM
- ADRA2B (adrenoceptor alpha 2B): IC50 1.273 uM
- CHRM5 (cholinergic receptor muscarinic 5): IC50 1.332 uM

Compound: oxymetazoline
